GO term: neuromuscular synaptic transmission
Species: Rattus norvegicus
Database: Gene Ontology annotations
Description: The process of synaptic transmission from a neuron to a muscle, across a synapse.
Identifier: GO:0007274
Parent terms: is a chemical synaptic transmission
Child terms with annotated genes: synaptic transmission involved in micturition (4)
Aspect: biological process
Evidence codes: IBA biological aspect of ancestor; IDA direct assay; IEA electronic annotation; ISO sequence orthology; ISS sequence or structural similarity

Genes annotated directly (8):
- Chat (choline O-acetyltransferase): acts upstream of or within, ISO | involved in, IBA
- Chrm1 (cholinergic receptor, muscarinic 1): involved in, IDA PMID:12534975
- Chrna1 (cholinergic receptor nicotinic alpha 1 subunit): acts upstream of or within, ISO | involved in, IBA
- Chrnb1 (cholinergic receptor nicotinic beta 1 subunit): involved in, IEA; ISO
- Kif1b (kinesin family member 1B): involved in, ISS; ISO
- Slc5a7 (solute carrier family 5 member 7): acts upstream of or within, ISO | involved in, IBA
- Stac3 (SH3 and cysteine rich domain 3): involved in, IEA; ISO
- Vps54 (VPS54 subunit of GARP complex): involved in, ISO

Genes annotated directly: involved in, IBA (8):
- Chrna2 (cholinergic receptor nicotinic alpha 2 subunit)
- Chrna3 (cholinergic receptor nicotinic alpha 3 subunit)
- Chrna4 (cholinergic receptor nicotinic alpha 4 subunit)
- Chrna5 (cholinergic receptor nicotinic alpha 5 subunit)
- Chrna6 (cholinergic receptor nicotinic alpha 6 subunit)
- Chrnb3 (cholinergic receptor nicotinic beta 3 subunit)
- Fchsd1 (FCH and double SH3 domains 1)
- Fchsd2 (FCH and double SH3 domains 2)

Genes annotated directly: acts upstream of or within, ISO (12):
- Ntf3 (neurotrophin 3)
- Etv5 (ETS variant transcription factor 5)
- Cd24 (CD24 molecule)
- Stxbp1 (syntaxin binding protein 1)
- Adarb1 (adenosine deaminase, RNA-specific, B1)
- Rab3a (RAB3A, member RAS oncogene family)
- Mylk2 (myosin light chain kinase 2)
- Egr3 (early growth response 3)
- P2rx2 (purinergic receptor P2X 2)
- Cacna1a (calcium voltage-gated channel subunit alpha1 A)
- P2rx3 (purinergic receptor P2X 3)
- Large1 (LARGE xylosyl- and glucuronyltransferase 1)

Further genes annotated to more specific terms (3):
Chrna7, Chrnb2, Chrnb4
